WRKY18 binding targets (part 2 of 2)
Arabidopsis thaliana, Plant Cistrome DAP-seq (O'Malley et al. 2016)

Family: WRKY
Product: WRKY DNA-binding protein 18
GEO sample: GSM1925689
Assay: DAP-seq on PCR-amplified, unmethylated leaf genomic DNA
Peaks: 11845
Target rule: peak summit from 1,000 bp upstream to 200 bp downstream of the gene start

Genes with a peak near their start, continued:
AT4G11590, AT4G11630, AT4G11790, AT4G11900, AT4G11930, AT4G11950, AT4G12280, AT4G12790, AT4G13110, AT4G13220, AT4G13266, AT4G13330, AT4G13370, AT4G13550, AT4G13680, AT4G13760, AT4G14190, AT4G14260, AT4G14270, AT4G14280, AT4G14305, AT4G14370, AT4G14385, AT4G14390, AT4G14450,
AT4G14480, AT4G14695, AT4G14746, AT4G14815, AT4G14819, AT4G14930, AT4G15000, AT4G15053, AT4G15120, AT4G15520, AT4G15563, AT4G15610, AT4G15970, AT4G16080, AT4G16090, AT4G16141, AT4G16162, AT4G16180, AT4G16190, AT4G16195, AT4G16260, AT4G16270, AT4G16330, AT4G16400, AT4G16410,
AT4G16470, AT4G16610, AT4G16650, AT4G16710, AT4G16800, AT4G16840, AT4G16960, AT4G17180, AT4G17200, AT4G17215, AT4G17280, AT4G17453, AT4G17660, AT4G17700, AT4G17765, AT4G17940, AT4G17998, AT4G18000, AT4G18205, AT4G18255, AT4G18280, AT4G18501, AT4G18692, AT4G18900, AT4G19060,
AT4G19160, AT4G19220, AT4G19370, AT4G19470, AT4G19480, AT4G19570, AT4G19900, AT4G19970, AT4G20000, AT4G20006, AT4G20080, AT4G20100, AT4G20390, AT4G20770, AT4G20920, AT4G20930, AT4G20970, AT4G21213, AT4G21450, AT4G21700, AT4G21720, AT4G21745, AT4G21910, AT4G22030, AT4G22620,
AT4G22640, AT4G22650, AT4G22754, AT4G22840, AT4G22850, AT4G22960, AT4G22980, AT4G23271, AT4G23330, AT4G23460, AT4G23470, AT4G23510, AT4G23515, AT4G23610, AT4G23860, AT4G23870, AT4G23970, AT4G24130, AT4G24290, AT4G24300, AT4G24310, AT4G24480, AT4G24630, AT4G24730, AT4G24780,
AT4G24970, AT4G25070, AT4G25160, AT4G25290, AT4G25370, AT4G25390, AT4G25435, AT4G25580, AT4G25890, AT4G25900, AT4G25920, AT4G26290, AT4G26380, AT4G26770, AT4G26810, AT4G26830, AT4G26940, AT4G27050, AT4G27120, AT4G27220, AT4G27300, AT4G27435, AT4G27480, AT4G27590, AT4G27620,
AT4G27640, AT4G27657, AT4G27810, AT4G27840, AT4G27852, AT4G27980, AT4G28150, AT4G28160, AT4G28162, AT4G28170, AT4G28260, AT4G28340, AT4G28350, AT4G28450, AT4G28460, AT4G29050, AT4G29070, AT4G29260, AT4G29440, AT4G29560, AT4G29770, AT4G29780, AT4G30030, AT4G30097, AT4G30100,
AT4G30640, AT4G30650, AT4G30790, AT4G31000, AT4G31230, AT4G31280, AT4G31760, AT4G31790, AT4G31830, AT4G31875, AT4G31930, AT4G31985, AT4G32000, AT4G32105, AT4G32360, AT4G32630, AT4G32750, AT4G32760, AT4G32870, AT4G32960, AT4G32970, AT4G33060, AT4G33100, AT4G33420, AT4G33480,
AT4G33620, AT4G33730, AT4G33820, AT4G33830, AT4G33890, AT4G33910, AT4G34150, AT4G34180, AT4G34290, AT4G34300, AT4G34420, AT4G34480, AT4G34550, AT4G34880, AT4G35025, AT4G35270, AT4G35380, AT4G35610, AT4G35670, AT4G35810, AT4G35837, AT4G36140, AT4G36150, AT4G36470, AT4G36500,
AT4G36550, AT4G36610, AT4G36960, AT4G36970, AT4G37180, AT4G37550, AT4G37685, AT4G37710, AT4G37900, AT4G37950, AT4G38405, AT4G38410, AT4G38545, AT4G38550, AT4G38820, AT4G38860, AT4G39050, AT4G39110, AT4G39570, AT4G39580, AT4G39630, AT4G39820, AT4G39830, AT4G39952, AT4G39986,
AT4G40045, AT4G40065, AT5G01350, AT5G01380, AT5G01390, AT5G01570, AT5G01670, AT5G01710, AT5G01712, AT5G01732, AT5G01910, AT5G01970, AT5G01980, AT5G02180, AT5G02420, AT5G02520, AT5G02670, AT5G02680, AT5G02990, AT5G03010, AT5G03140, AT5G03320, AT5G03370, AT5G03380, AT5G03390,
AT5G03580, AT5G03590, AT5G03610, AT5G03837, AT5G03880, AT5G03900, AT5G03905, AT5G04000, AT5G04250, AT5G04710, AT5G04730, AT5G05050, AT5G05113, AT5G05120, AT5G05190, AT5G05300, AT5G05310, AT5G05360, AT5G05430, AT5G06125, AT5G06260, AT5G06265, AT5G06360, AT5G06450, AT5G06480,
AT5G06810, AT5G06990, AT5G07040, AT5G07330, AT5G07770, AT5G07842, AT5G08180, AT5G08310, AT5G08350, AT5G08500, AT5G08510, AT5G08630, AT5G08650, AT5G08660, AT5G08690, AT5G09630, AT5G09976, AT5G10070, AT5G10150, AT5G10400, AT5G10410, AT5G10455, AT5G10460, AT5G10605, AT5G10820,
AT5G10830, AT5G10880, AT5G11000, AT5G11090, AT5G11140, AT5G11220, AT5G11250, AT5G11290, AT5G11310, AT5G11340, AT5G11360, AT5G11560, AT5G11910, AT5G11970, AT5G12060, AT5G12090, AT5G12120, AT5G12300, AT5G12420, AT5G12940, AT5G13140, AT5G13230, AT5G13620, AT5G13940, AT5G13950,
AT5G13970, AT5G14050, AT5G14210, AT5G14460, AT5G14495, AT5G14530, AT5G14700, AT5G14710, AT5G14910, AT5G14980, AT5G15000, AT5G15022, AT5G15050, AT5G15254, AT5G15260, AT5G15265, AT5G15550, AT5G15620, AT5G16060, AT5G16170, AT5G16285, AT5G16660, AT5G16700, AT5G16870, AT5G16880,
AT5G16980, AT5G17000, AT5G17250, AT5G17262, AT5G17960, AT5G17970, AT5G18210, AT5G18370, AT5G18500, AT5G18510, AT5G18630, AT5G18740, AT5G19130, AT5G19230, AT5G19240, AT5G19290, AT5G19300, AT5G19580, AT5G19710, AT5G19830, AT5G19920, AT5G20060, AT5G20090, AT5G20181, AT5G20390,
AT5G20400, AT5G20447, AT5G21090, AT5G21950, AT5G22080, AT5G22270, AT5G22280, AT5G22450, AT5G22680, AT5G22690, AT5G22780, AT5G22788, AT5G22850, AT5G22860, AT5G22920, AT5G23160, AT5G23170, AT5G23340, AT5G23430, AT5G23510, AT5G23520, AT5G23535, AT5G23989, AT5G24040, AT5G24080,
AT5G24165, AT5G24170, AT5G24240, AT5G24250, AT5G24260, AT5G24450, AT5G24610, AT5G24650, AT5G24940, AT5G25050, AT5G25080, AT5G25170, AT5G25270, AT5G25320, AT5G25420, AT5G25422, AT5G25440, AT5G25450, AT5G25790, AT5G25860, AT5G25930, AT5G26050, AT5G26180, AT5G26630, AT5G26692,
AT5G26749, AT5G26760, AT5G26800, AT5G27400, AT5G27410, AT5G27490, AT5G27495, AT5G27760, AT5G27890, AT5G28052, AT5G28090, AT5G28190, AT5G28320, AT5G28630, AT5G28690, AT5G28823, AT5G28830, AT5G29044, AT5G29210, AT5G29231, AT5G32440, AT5G32450, AT5G33330, AT5G35560, AT5G35950,
AT5G35960, AT5G36925, AT5G36930, AT5G37000, AT5G37030, AT5G37040, AT5G37240, AT5G37450, AT5G37474, AT5G37485, AT5G37490, AT5G37540, AT5G37610, AT5G37667, AT5G37670, AT5G38180, AT5G38210, AT5G38240, AT5G38250, AT5G38270, AT5G38340, AT5G38440, AT5G38900, AT5G38905, AT5G38990,
AT5G39010, AT5G39020, AT5G39365, AT5G39370, AT5G39390, AT5G39430, AT5G39450, AT5G39580, AT5G39581, AT5G39770, AT5G39920, AT5G39990, AT5G40410, AT5G40590, AT5G40595, AT5G40690, AT5G40810, AT5G40960, AT5G40970, AT5G40980, AT5G40981, AT5G41071, AT5G41100, AT5G41140, AT5G41170,
AT5G41250, AT5G41500, AT5G41540, AT5G41670, AT5G41675, AT5G41680, AT5G41740, AT5G41750, AT5G41774, AT5G41780, AT5G41920, AT5G41950, AT5G42330, AT5G42430, AT5G42440, AT5G42500, AT5G42591, AT5G42700, AT5G42740, AT5G42830, AT5G42880, AT5G42905, AT5G43100, AT5G43211, AT5G43755,
AT5G43950, AT5G43960, AT5G44010, AT5G44065, AT5G44090, AT5G44230, AT5G44350, AT5G44380, AT5G44470, AT5G44490, AT5G44575, AT5G44585, AT5G44660, AT5G44730, AT5G44910, AT5G44920, AT5G44960, AT5G44990, AT5G45020, AT5G45210, AT5G45240, AT5G45310, AT5G45540, AT5G45630, AT5G45640,
AT5G45660, AT5G45740, AT5G45745, AT5G45760, AT5G45780, AT5G45910, AT5G45920, AT5G46080, AT5G46130, AT5G46260, AT5G46325, AT5G46510, AT5G46910, AT5G46950, AT5G47150, AT5G47250, AT5G47260, AT5G47306, AT5G47310, AT5G47380, AT5G47700, AT5G47710, AT5G47730, AT5G47740, AT5G48440,
AT5G48540, AT5G48605, AT5G48640, AT5G48650, AT5G48657, AT5G48660, AT5G48730, AT5G48770, AT5G48780, AT5G48800, AT5G49470, AT5G49555, AT5G49900, AT5G50000, AT5G50220, AT5G50740, AT5G50760, AT5G50830, AT5G51160, AT5G51270, AT5G51280, AT5G51300, AT5G51400, AT5G51410, AT5G51590,
AT5G51620, AT5G51800, AT5G51880, AT5G51910, AT5G52140, AT5G52530, AT5G52650, AT5G52720, AT5G52750, AT5G52800, AT5G52810, AT5G52815, AT5G53030, AT5G53050, AT5G53070, AT5G53080, AT5G53110, AT5G53420, AT5G53486, AT5G53742, AT5G54145, AT5G54165, AT5G54170, AT5G54370, AT5G54480,
AT5G54720, AT5G54820, AT5G54860, AT5G55055, AT5G55060, AT5G55100, AT5G55110, AT5G55131, AT5G55132, AT5G55320, AT5G55350, AT5G55440, AT5G55450, AT5G55460, AT5G55600, AT5G55610, AT5G56075, AT5G56220, AT5G56452, AT5G56770, AT5G56900, AT5G56910, AT5G56960, AT5G57000, AT5G57200,
AT5G57230, AT5G57500, AT5G57535, AT5G57570, AT5G57747, AT5G57750, AT5G57760, AT5G57820, AT5G57960, AT5G58090, AT5G58100, AT5G58640, AT5G58660, AT5G59060, AT5G59070, AT5G59105, AT5G59130, AT5G59140, AT5G59260, AT5G59270, AT5G59330, AT5G59410, AT5G59450, AT5G59470, AT5G59540,
AT5G59600, AT5G59650, AT5G59662, AT5G59670, AT5G59680, AT5G59960, AT5G59990, AT5G60000, AT5G60010, AT5G60022, AT5G60190, AT5G60250, AT5G60270, AT5G60320, AT5G60530, AT5G60610, AT5G60720, AT5G60750, AT5G61260, AT5G61390, AT5G61400, AT5G61510, AT5G61540, AT5G61560, AT5G61710,
AT5G61835, AT5G61910, AT5G61920, AT5G62130, AT5G62260, AT5G62370, AT5G62420, AT5G62440, AT5G62460, AT5G62560, AT5G62570, AT5G62650, AT5G62770, AT5G62780, AT5G63040, AT5G63120, AT5G63130, AT5G63168, AT5G63170, AT5G63195, AT5G63200, AT5G63250, AT5G63260, AT5G63490, AT5G63500,
AT5G63690, AT5G63900, AT5G64120, AT5G64190, AT5G64420, AT5G64540, AT5G64541, AT5G64710, AT5G64790, AT5G64830, AT5G65166, AT5G65180, AT5G65440, AT5G65480, AT5G65490, AT5G65495, AT5G65600, AT5G65750, AT5G65820, AT5G65860, AT5G66000, AT5G66010, AT5G66211, AT5G66480, AT5G66490,
AT5G66675, AT5G66900, AT5G66910, AT5G66930, AT5G67010, AT5G67020, AT5G67340, AT5G67410, AT5G67630, AT5MAT, ATAF2, ATAUX2-11, ATB' BETA, ATB' GAMMA, ATBET12, ATCHX8, ATCTH, ATDAD1, ATECP31, ATG2, ATGA2OX1, ATGRIP, ATH13, ATH9, ATHAL3B,
ATHM2, AtIPCS2, ATJ6, AtkdsA1, ATL15, ATL3, ATMND1, ATPMEPCRC, ATR2, ATSAC1B, ATSDI1, ATSYTF, ATXRCC1, AUG1, AZG1, B120, BAK1, BAM7, BBX32, BCA6, BFN1, BG1, BGAL4, BHLH100, BHLH92,
BIA1, BIO1, BOB1, BON1, BPC3, BPEp, BRI1, BSK3, BSK5, BSK8, BSL1, BSL3, BSM, BTI3, BXL3, BZIP17, bZIP2, bZIP42, bZIP5, BZIP60, CA2, CAD1, CAF1b, CAF2, CAM3,
CAM9, Cand1, Cand6, Cand7, CARA, CARB, CAT8, CAX11, CAX4, CAX5, CAX7, CB5-A, CBL7, CBP60G, CBSX6, CCOAMT, CCS, CCX4, CDC48, CDPK6, CDPK9, CDT1A, CEF, CEN2, CER7,
CERK1, CES101, CESA5, CHB3, CHI, CHR17, CHX26, CHX27, CHX9, CID10, CID13, CIPK21, CK1, CKI1, CKL6, CKX1, CKX4, CKX5, CLE1, CLE17, CLE6, CLPP5, CLPR1, CLV1, CM2,
CML37, CMPG1, CNBT1, CNGC10, CNGC11, CNGC15, CNGC17, CNGC3, CNGC8, CNX5, CNX7, COBL1, COBL7, COBL8, COP8, COR314-TM2, cpHsc70-2, CPK22, CPK27, CPK28, CPK31, CPK33, CPK7, CPK9, CPR5,
CPSF73-I, cPT1, CRCK3, CRK10, CRK11, CRK13, CRK14, CRK15, CRK2, CRK20, CRK23, CRK24, CRK26, CRK28, CRK3, CRK31, CRK34, CRK36, CRK38, CRK5, CRK6, CRR22, CRR4, CRR6, CS26,
CSD2, CSLA14, CSLB01, CSLG2, CSN5A, CSN6B, CTEXP, CW9, CWINV2, cwINV6, CXE18, CXXS1, CYC3B, CYCA2;3, CYCA2;4, CYCB2;2, CYCB2;3, CYCB2;4, CYCP4;3, CYP59, CYP702A3, CYP702A8, CYP704A1, CYP705A12, CYP705A13,
CYP705A20, CYP705A21, CYP705A22, CYP705A25, CYP705A28, CYP705A33, CYP705A4, CYP705A6, CYP706A1, CYP706A3, CYP709B1, CYP711A1, CYP712A2, CYP71A21, CYP71A22, CYP71A25, CYP71B21, CYP71B24, CYP71B36, CYP71B7, CYP71B8, CYP721A1, CYP72A8, CYP76C7, CYP77A4,
CYP78A8, CYP81D3, CYP81D5, CYP81D7, CYP81D8, CYP81K1, CYP82C3, CYP82C4, CYP83B1, CYP89A5, CYP96A13, CYP96A15, CYP97B3, CYS1, CYSC1, D-CDES, DABB1, DAF1, DAR3, DCAF1, DCI1, DCL2, DEK1, DER2.1, DIN2,
DIN9, DL1, DL1B, DL1D, DLAH, DMP1, DOF2, DOT4, DPL1, DRB3, DRB5, DREB1A, DREB2C, DRM2, DSS1(V), DTA4, DUF4, DUF6, DUR, DUR3, DYT1, DYW1, ECA2, EDA16, EDA3,
EDA36, EDA39, EDL3, EDS5, EER4, EGY1, eIF6A, ELF4, ELF4-L1, ELF4-L4, ELF5A-3, ELF7, EM1, EMB1006, emb1211, emb1513, emb1974, EMB2279, EMB2421, emb2726, emb2738, EMB2744, EMB2745, emb2746, EMB2757,
EMB2758, EMB2763, EMB2766, EMB2788, EMB2813, EMB2816, EMB3123, EMB3137, EML1, ENGase85A, ENODL15, ENODL22, ENODL5, ENODL6, ENT4, EP3, EPC1, EPF1, ERD14, ERD5, ERF13, ERF14, ERF15, ERF2, ERF53,
ERF6, ERF9, ERO1, ERS, ERS2, ESP, ETFQO, ETG1, EXL6, EXLA3, EXO70A3, EXO70B1, EXO70B2, EXO70C2, EXO70E2, EXO70F1, EXO70G1, EXO70H1, EXO70H2, EXO70H7, EXO84B, EXPA1, EXPA21, EXPA23, EXPB1,
FAH1, FBH1, FBW2, FCLY, FdC1, FDM1, FDM3, FER4, FEY, FH4, FH8, FIM1, FIO1, FKBP15-2, FKD1, FKF1, FLS1, FMN/FHY, FQR1, FRK1, FRO3, FRS2, FRS4, FRU, FTA,
ftsh7, FUC1, FUS3, FUT8, G18F, GA2, GA20OX5, GA2OX4, GAD, GalAK, GAMMA CAL1, GAMMA-H2AX, GASA1, GASA4, GATA16, GATA27, GATA3, GATL2, GAUT7, GCD1, GCP4, GCR1, GCT, GDC1, GDI,
GDU5, GGT1, GH3.1, GH3.3, GH9A3, GH9B16, GH9B17, GHR1, GLB3, GlcNAc1pUT2, GLDH, GLIP3, GLIP4, GLIP5, GLOX1, GLP5, GLR2.1, GLR2.3, GLR2.5, GLR2.7, GLR3.3, GLX2-4, GOS11, GPAT3, GPCR,
GPX4, GPX7, GRF5, GRF6, GRF7, GRF8, GRP19, GRP2B, GSA1, GSA2, GSO1, GSO2, GSTF2, GSTF3, GSTF6, GSTF7, GSTU15, GSTU5, GSTZ1, HA4, HAB2, HAC4, HAE, HAG2, HAK5,
HAOX1, HAP13, HAT1, HAT14, HB-2, HB1, HB17, HB18, HB21, HB26, HB4, HB5, HBP5, HCC1, HCEF1, HDG1, HEB2, HEMA2, HEMA3, HEME2, HHP3, HINT4, HIT1, HKT1, HLECRK,
HLL, HMA5, HMGB2, HMGB4, HMT3, HO2, HO4, HOL2, HOS10, HRB1, HRS1, HSF A4A, HSI2, HSP23.6-MITO, Hsp70-2, HVA22C, HVA22F, HVA22J, IAA1, IAA13, IAA2, IAGLU, ICE1, IDL3, IGMT1,
IIL1, ILL3, ILR2, INT3, INT4, iPGAM2, IPT9, IQD18, iqd21, IQD24, IQD27, IRE1A, IRT1, ISU1, IWS1, J3, JAC1, JAZ1, JAZ6, JKD, KCS14, KCS15, KCS7, KEU, KICP-02,
KINESIN-12B, KIPK, KIS, KNATM, KU70, KU80, KUP7, LAC17, LAC5, LAC6, LACS4, LAG13, LAP2, LAP6, LARP6a, LBD1, LBD19, LBD26, LBD35, LBD8, LCB1, LCR12, LCR36, LCR38, LCR43,
LCR59, LCR6, LCR63, LCR76, LCR82, LCR9, LDOX, LEA14, LECRKA4.1, LECRKA4.3, LETM2, LHCA2, LHCB6, LHT7, LIN2, LOB, LOG5, LOH1, LOL2, LOV1, LOX3, LOX5, LOX6, LPA1, LPA3,
LPP2, LPPepsilon2, LSF1, LSH4, LSM6B, LUH, LUL3, LUL4, LUT1, LUT2, LYK5, LYM1, LYM2, MAP65-1, MAP65-2, MAP70-2, MAPKKK14, MAPKKK20, MBF1B, MC1, MC2, MC3, MCA2, MED10A, MEE13,
MEE23, MEE3, MEE39, MEE56, MEF14, MEF3, MEK1, MEKK3, MES13, MES14, MGP, MGT5, MIF3, MIPS1, MIR166c, MIR166e, MIR167b, MIR168b, MIR169n, MIR173, MIR319a, MIR397a, MIR398a, MIR416, MIR778,
MIR779, MIR780, MIR827, MIR829, MIR840, MIR862, MIR868, MIR870, MKK2, MKS1, MLO10, MLO12, MLO14, MLO2, MLP328, MMD1, mMDH1, MNS3, MO1, MOB1-like, MPK11, MPK17, MPK2, MPK3, MPK4,
MPK5, MPPBETA, MS2, MSRA5, MSS1, MTA, MTHFR1, mtHsc70-1, MTM2, MTP11, MTPA1, MUB4, MUM4, MUR4, MVD1, MYA1, MYA2, MYB1, MYB10, MYB12, MYB16, MYB2, MYB40, MYB41, MYB50,
MYB51, MYB6, MYB87, MYB89, MYB9, MYC3, NAC006, NAC014, NAC032, NAC036, NAC044, NAC052, NAC061, NAC074, NAC085, NAC090, NAC094, NAC101, NAC102, NAC6, NACA5, NADP-ME4, NAK, NAXT1, NdhU,
NDL2, Nek7, NF-YB1, NF-YC6, NFXL1, NGA1, NHL12, NHL8, NHO1, NHX8, NiaP, NIMIN-3, NIP3;1, NIP4;2, nMAT1, NodGS, NP1, NPC1, NPL41, NPR1, NPR4, NPY5, NRB4, NRP1, NRPB1,
NRPB10, NRPB12, NRPB2, NRPB8A, NRPB9B, NRPD4, NRT1.1, NS1, NSL1, NSN1, NSP2, NTMC2T4, NTMC2T6.1, NUC-L2, NUDT10, NUDT2, NUDT5, NUDT6, NUDX15, OASA1, OASA2, OASC, OBE1, OCT6, OFP16,
OGG1, OPT1, OPT4, ORP1A, ORP3C, OTP80, OTP86, OTP87, OVA5, OWL1, P1R1, PA200, PAB2, PANK1, PANK2, PAP1, PAP13, PAP14, PAP15, PAP9, PAPS2, PARG2, PAT1, PBCP, PBL1,
PC-MYB1, PCS2, PDE149, PDE334, PDIL1-2, PDIL1-3, PDIL1-5, PDIL1-6, PDIL5-2, PDLP4, PDX2, pEARLI4, PEN2, PEN3, PEPKR1, PEPR1, PEPR2, PER4, PERK10, PERK9, PES2, PEX11A, PEX11D, PFK3, PGIP1,
PGLP2, PGR3, PGR5-LIKE A, PHB7, PHP, PHS1, PHT1;9, PHT3;1, PHT3;2, PIN1, PIP5K3, PK1B, PLA-I{beta]2, PLA2A, PLC5, PLC9, PLDBETA1, PLDEPSILON, PLDGAMMA1, PLDGAMMA3, PLL5, PMAT1, PME7, PMEI5, PMP22,
PNP-A, PnsB4, PnsL1, PnsL2, PnsL4, POLA2, Pol{lambda}, POP1, PP2-A13, PP2-A3, PP2-A6, PP2-B1, PP2-B13, PP2-B5, PP2-B6, PP2C5, PP5.2, PPa3, PPI2, PPX2, PR1, PR4, PRA1.G2, PRA7, PRD3,
PRK2A, PRMT6, PROPEP3, PROT2, PRP40A, PRPL28, PRR1, PRR2, PRR9, PSAD-1, PSAD-2, PSD1, PSD2, PSF1, PSK1, PSK3, PSK6, PSRP3/1, PSY1, PSY1R, PTAC15, PTAC18, PTAC3, PTAC9, PTEN1,
PUB12, PUB14, PUB23, PUB25, PUB29, PUB43, PUB54, PUM13, PUM14, PUM19, PUM25, PUM6, PUP16, PUP18, PUP19, PUP7, PUP8, PUT1, PUX2, PWP2, PXY, PYD2, PYRB, QWRF3, QWRF7,
RAB8C, RABA1c, RABA1e, RABA2D, RABA5d, RABH1c, RAC6, RAD51B, RAD51C, RALFL14, RALFL18, RALFL21, RAP2.7, RAPTOR2, RARE1, RAV2, RAX2, RBL14, RBL6, RBOHD, RCD1, RDR1, RECA1, REM22, RFI2,
RGF2, RGF7, RGLG2, RGS1, RGTB2, RHA1B, RHB1A, RHD3, RHM1, RHS12, RHS19, RIN13, RING, RIP3, RK3, RKD3, RKD4, RLK1, RLP13, RLP15, RLP2, RLP20, RLP22, RLP28, RLP30,
RLP33, RLP34, RLP35, RLP36, RLP37, RLP38, RLP5, RLP50, RLP52, RLP9, ROP1, ROP9, ROPGEF1, ROPGEF11, ROPGEF4, ROPGEF5, ROPGEF6, RPA, RPA70D, RPB5E, RPF3, RPK1, RPL10B, RPL12-C, RPL24A,
RPM1, RPN12a, RPN1A, RPS14, RPS15, rps15ab, rps15ae, RPS2, RPS4, RPT2, RPT2a, RPT3, RRA3, RRP41L, RRP45a, RRS1, RTFL11, RTFL12, RTL1, RUG1, SAG13, SAG20, SAG24, SAL2, SAMC1,
SAP10, SAUR21, SAUR26, SAUR29, SBT3.12, SBT3.3, SBT3.5, SC3, SCAR2, SCAR4, SCE1, SCL13, SCL33, SCL8, SCPL12, SCPL19, scpl35, SCPL45, scpl6, SCRL21, SCRL9, SD1-13, SD2-5, SDH2-3, SDR3,
SEC, SEC5A, SEN2, SEP1, SERAT2;1, SERPIN1, SETH5, SGT, SHA, SHB1, SIB2, SIEL, SIGA, SIP1A, SIZ1, SK13, SK32, SK5, SKIP1, sks3, sks4, sks8, sks9, SLAH2, SLP1,
SLY2, smB, SMP1, SNAP33, SNM1, SNOR37-2, SOBIR1, SOFL1, SOG1, SOS2, SOS5, SP1L3, SP1L4, SPHK2, SPI, SPL, SPL1, SPL12, SPL14, SPPA, SPT1, SPT42, SR34, SRF3, SRO1,
SRS, SRS2, SRS6, SRT1, SS3, SSP, STN7, STP1, STR16, STT3A, STZ, SUB1, SULTR1;2, SUMO1, SUMO5, SUVH4, SUVR1, SUVR2, SVL2, SWI3A, SWI3C, SWP, SYP111, SYP112, SYP121,
SYP122, SYP123, SYP73, SZF1, TAF15b, TAF4B, TAF7, TAG1, TAP46, TAS3, TAT3, TBL11, TBL15, TBL30, TBL36, TBL42, TBL45, TBP1, TCP20, TCP3, TDF1, TEJ, TET13, TET5, TFIIS,
TFL1, TGG1, TGG3, THO7, TI1, TIF3H1, TIM9, TLP1, TMKL1, TOC1, TOC34, TOM22-I, TOM22-V, TOP1BETA, TOP3A, TOR, TPI, TPP, TPR10, TPR13, TPR7, TRFL10, TRI, TRM18, TRM3,
TRM31, TRM82, TRX2, TRX5, TRY, TT10, TT12, TT2, TUA4, TUB2, U2.2, U2.5, U2B'', UBA 2, UBA2A, UBC25, UBC33, UBC34, UBP11, UBP1A, UBP1B, UBP24, UCC2, UCH3, UCL1,
UCP3, UFO, UGT71C5, UGT73B2, UGT73B5, UGT75B1, UGT76E1, UGT76E12, UKL2, ULP1A, UMAMIT37, UPL1, UPS1, UPS3, URE, UVH3, UVR8, UXS5, UXS6, VAMP725, VAT1, VCL1, VIM2, VIP5, VLN4,
VMA10, VPS11, VPS26A, VPS35B, VPS37-1, VPS45, VPS46.2, VPS54, VRN5, VSR4, VSR5, VSR6, VTC5, WAK2, WAKL10, WAKL2, WAKL4, WAKL5, WAVH2, WES1, WRKY17, WRKY23, WRKY25, WRKY26, WRKY27,
WRKY29, WRKY30, WRKY31, WRKY35, WRKY40, WRKY42, WRKY48, WRKY50, WRKY55, WRKY60, WRKY61, WRKY7, WRKY72, WRKY8, WRR4, XBAT34, XGD1, XRI1, XRN4, XTH12, XTH13, XTH18, XTH32, XTH8, YDA,
YSL5, YUC8, ZAR1, ZAT11, ZAT7, ZEU1, ZFHD1, ZIP2, ZIP4, ZPR1
